Organism: Gallus gallus
Source: Gene Ontology annotations
Aspect: biological process
Evidence codes: IEA electronic annotation; ISS sequence or structural similarity

Genes annotated directly (2):
- HSPA9 (heat shock protein family A (Hsp70) member 9): involved in, IEA; ISS
- A0A8V0XI19: involved in, IEA

Further genes annotated to more specific terms (32):
- ADIPOQ (adiponectin, C1Q and collagen domain containing)
- ANXA1 (annexin A1)
- ASCL2 (achaete-scute family bHLH transcription factor 2)
- BMP4 (bone morphogenetic protein 4)
- CDK6 (cyclin dependent kinase 6)
- FBN1 (fibrillin 1)
- FBXW7 (F-box and WD repeat domain containing 7)
- FOXJ1 (forkhead box J1)
- GLI3 (GLI family zinc finger 3)
- GPR137B (G protein-coupled receptor 137B)
- GPR55 (G protein-coupled receptor 55)
- IHH (indian hedgehog)
- INPP5D (inositol polyphosphate-5-phosphatase D)
- IRF1 (interferon regulatory factor 1)
- JAK3 (Janus kinase 3)
- LOC419074 (F-box/WD repeat-containing protein 7)
- LOXL3 (lysyl oxidase like 3)
- LRRC17 (leucine rich repeat containing 17)
- MYC (v-myc avian myelocytomatosis viral oncogene homolog)
- QKI (QKI, KH domain containing RNA binding)
- RARA (retinoic acid receptor alpha)
- RC3H1 (ring finger and CCCH-type domains 1)
- RC3H2 (ring finger and CCCH-type domains 2)
- RUNX3 (runt related transcription factor 3)
- SFRP1 (secreted frizzled related protein 1)
- TBX21 (T-box transcription factor 21)
- TMEM131L (transmembrane 131 like)
- TNFAIP6 (TNF alpha induced protein 6)
- TRIB1 (tribbles pseudokinase 1)
- ZBTB7B (zinc finger and BTB domain containing 7B)
- ZC3H12A (zinc finger CCCH-type containing 12A)
- ZFPM1 (zinc finger protein, FOG family member 1)

GO term: negative regulation of hemopoiesis
Any process that stops, prevents or reduces the frequency, rate or extent of hemopoiesis.
Identifier: GO:1903707
Synonyms: down regulation of blood cell biosynthesis; down regulation of blood cell formation; down regulation of haemopoiesis; down regulation of hematopoiesis; down regulation of hemopoiesis; down-regulation of blood cell biosynthesis
Parent terms: is a negative regulation of immune system process; is a negative regulation of cell development; is a negative regulation of multicellular organismal process; is a regulation of hemopoiesis
Regulates: negatively regulates hemopoiesis
Child terms with annotated genes: negative regulation of leukocyte differentiation (32)
